GO term: platelet activation
Species: Sus scrofa
Database: Gene Ontology annotations
Description: A series of progressive, overlapping events triggered by exposure of the platelets to subendothelial tissue. These events include shape change, adhesiveness, aggregation, and release reactions. When carried through to completion, these events lead to the formation of a stable hemostatic plug.
Identifier: GO:0030168
Synonyms: blood coagulation, platelet activation
Parent terms: is a cell activation; part of blood coagulation
Child terms with annotated genes: platelet aggregation (17)
Aspect: biological process
Evidence codes: IBA biological aspect of ancestor; IEA electronic annotation; ISS sequence or structural similarity

Genes annotated directly (9):
- F2 (coagulation factor II, thrombin): involved in, IBA; IEA
- CD40LG (CD40 ligand): involved in, IEA; ISS
- PPIA (peptidylprolyl isomerase A): involved in, ISS; IEA
- LOC100520680 (platelet factor 4): involved in, ISS
- AXL (AXL receptor tyrosine kinase): involved in, IBA
- TREML1 (triggering receptor expressed on myeloid cells like 1): involved in, IBA; IEA
- F2R (coagulation factor II thrombin receptor): involved in, ISS; IEA
- TYRO3 (TYRO3 protein tyrosine kinase): involved in, ISS
- VWF (von Willebrand factor): involved in, IEA; ISS

Genes annotated directly: involved in, IEA (13):
ADRA2A ADRA2B ADRA2C F2RL3 FGA FGB FGG HRG ITGB3 ITPR3 P2RY1 RAP2B RASA3

Further genes annotated to more specific terms (11):
BLOC1S4 ENTPD1 FERMT3 GATA1 P2RY12 PDGFRA PEAR1 STXBP1 STXBP3 TUBB1 UBASH3B
